Disease: ECTRODACTYLY, ECTODERMAL DYSPLASIA, AND CLEFT LIP/PALATE SYNDROME 1
Species: Homo sapiens
Database: DisGeNET, all sources
UMLS: C1851841
Class: Disease or Syndrome

Score 0.3 or more (1):
TP63

Score below 0.1, mostly text-mined (128):
PTEN, CTNNB1, ESR1, TP53, PIK3CA, RPE65, UVRAG, CKAP4, CCND1, POLE, RUNX1, PIK3CB, PIK3CD, PIK3CG, ETV5, KRAS, PGR, PIK3R1, MIR429, CDH1, EGFR, ERBB2, HIF1A, AURKA, ARID1A,
RASSF1, PCDH10, MALAT1, MIR200C, MIR205, AKT1, AKT2, ALB, ALCAM, APBA2, APC, ZFHX3, BCL2, CASP3, CD68, CDKN1A, CHUK, CCR1, CRK, MAPK14, DNMT3A, DNMT3B, EIF4A1, EMD, ENO1,
ESRRG, FOXC1, FOXO1, MTOR, GABPA, HCRT, HCRTR2, HMGA1, NR4A1, FOXA2, IL6, KDR, LCT, LTF, TACSTD2, SCGB2A1, MMP11, MRC1, MYC, NFE2L2, NME1, PAX2, PCNA, PIN1, PLAU,
MAPK1, PTGER4, S100A6, SPP1, STAT3, STK11, TAF1, VEGFB, AIMP2, HMGA2, CCN4, PROM1, GRAP2, HAND2, PRDX6, CXCL13, AHSA1, CTCF, NMU, PTENP1, KDM1A, MAPK8IP2, GCA, RNF19A, POLDIP2,
PDCD4, JPT1, GDE1, DEPDC1, VPS11, SLC12A9, HAND2-AS1, ASRGL1, TET1, SESN2, ATG10, JPH4, CD200R1, JAZF1, NEAT1, MIRLET7C, MIR181C, MIR199A1, MIR199A2, MIR200A, MIR200B, MIR204, MIR206, MIR22, MIR27A,
MIR99A, MIR369, MIR503
